Organism: Mus musculus
Source: miEAA, miRTarBase mature

microRNAs (2):
mmu-miR-290a-5p, mmu-miR-292a-5p

microRNA set: Sprr2a2
